Structure: germ line (part 5 of 5)
Species: Caenorhabditis elegans
Database: WormBase anatomy annotations
Description: cell line which early in development becomes differentiated from the remaining somatic cell line, and alone has the potential to undergo meiosis and form gametes.
Identifier: WBbt:0005784
Parent terms: is a Cell; is a Tissue; part of reproductive system
Child terms with annotated genes: germ cell (2755); germline precursor cell (1931)
Further genes annotated only to more specific terms: 1044

Genes expressed here: enriched, WBPaper00051039, continued:
phaf-1, phf-14, phf-15, phf-30, phf-31, phf-5, phka-1, phkb-1, phm-2, pho-14, pho-5, phy-3, picd-1, pif-1, pifk-1B, pig-1, piga-1, pigb-1, pigc-1, pigg-1, pigk-1, pigl-1, pign-1, pigq-1, pigs-1,
pigu-1, pigv-1, pink-1, pinn-1, pinn-4, pipp-4P, pir-1, pis-1, pisy-1, pkc-3, pkn-1, plag-15, plc-4, pld-1, plp-2, plpp-1.1, plst-1, plx-1, pmp-3, pmr-1, pms-2, png-1, pod-1, pola-1, pole-3,
pole-4, polg-1, polq-1, popl-1, popl-5, popl-7, pot-3, ppcd-1, ppfr-1, ppfr-4, ppgn-1, pph-4.1, pph-4.2, pph-5, ppk-1, ppk-2, ppm-1.D, pptr-1, pqbp-1.1, pqbp-1.2, pqn-21, pqn-27, pqn-41, pqn-48, pqn-65,
pqn-68, pqn-82, pqn-83, pqn-96, praf-3, prdx-3, prdx-6, prel-3, pri-2, prmn-1, prmt-5, prmt-7, prmt-9, pro-2, prp-17, prp-18, prp-21, prp-31, prp-40, prp-9, prps-1, prx-10, prx-14, psf-3, psmd-9,
psme-4, psr-1, pst-1, pst-2, pstk-1, ptc-1, ptp-2, ptp-3, puf-10, pugs-6, pus-1, pvf-1, pwp-1, pxf-1, pycr-4, pyk-1, pyp-1, qars-1, qdpr-1, qns-1, R02D5.8, R02F2.1, R03E9.2, R04B3.2, R04D3.4,
R04E5.8, R04F11.5, R05D3.9, R05F9.9, R05H11.1, R06F6.8, R07E4.5, R07E5.7, R07G3.7, R08D7.4, R09F10.3, R10D12.13, R10D12.8, R10E11.13, R10E12.2, R10E4.1, R10E4.6, R119.3, R11G1.2, R11H6.2, R11H6.4, R11H6.6, R12B2.2, R12C12.6, R12C12.7,
R12C12.8, R12E2.11, R12E2.13, R144.10, R144.11, R144.12, R144.13, R144.3, R148.3, R151.10, R160.3, R166.2, R186.3, R186.8, R31.2, R74.7, rab-1, rab-10, rab-11.1, rab-14, rab-18, rab-21, rab-30, rab-33, rab-35,
rab-39, rab-5, rab-6.2, rab-8, rabr-1, rabs-5, rabx-5, rad-23, rad-51, rad-54.B, rad-54.L, rad-8, raga-1, ragc-1, rap-2, rbc-2, rbd-1, rbg-1, rbg-2, rbm-12, rbm-17, rbm-22, rbm-28, rbm-34, rbm-42,
rbm-5, rbm-7, rbmx-2, rbpl-1, rbr-2, rcor-1, rde-1, rde-10, rde-4, ref-1, rep-1, repo-1, reps-1, rer-1, rev-1, rev-3, rfgp-1, rfgp-2, rfip-2, rfk-1, rfs-1, rft-2, rfth-1, rga-1, rgs-2,
rgs-5, rgs-7, rgs-9, rheb-1, rhgf-3, rhy-1, rib-1, rib-2, ribo-1, ric-4, ric-7, rig-4, rike-1, ril-2, rilp-1, rin-1, riok-1, riok-2, riok-3, rlbp-1, rle-1, rme-6, rme-8, rmh-2, rmif-2,
rnf-121, rnf-126, rnf-5, rnh-1.0, rnh-1.2, rnh-1.3, rnh-2, rnp-1, rnp-6, rnp-7, rom-4, rom-5, romo-1, rop-1, rpac-40, rpb-10, rpb-11, rpb-7, rpb-8, rpb-9, rpc-11, rpc-2, rpc-25, rpn-1, rpn-10,
rpn-11, rpn-12, rpn-13, rpn-7, rpn-8, rpoa-12, rpoa-49, rpt-5, rpt-6, rrf-1, rrf-2, rrp-8, rsa-2, rskd-1, rskn-1, rsks-1, rsp-5, rsp-8, rsy-1, sac-2, sacm-1L, sam-10, samp-1, san-1, sao-1,
sar-1, sars-1, sars-2, sas-1, sas-6, sas-7, sax-2, sax-3, scav-2, scav-3, scbp-2, scc-2, scl-27, scly-1, scm-1, sco-1, scp-1, scpl-1, scpl-3, scpl-4, scpr-1, scyl-1, sdc-1, sde-2, sdhb-1,
sdhd-1, sdn-1, sds-22, sdz-27, sdz-37, sea-1, sec-10, sec-11, sec-12, sec-16A.1, sec-20, sec-23, sec-24.1, sec-24.2, sec-31, sec-5, sec-6, sec-62, sec-8, sedl-1, seip-1, sel-1, sel-11, sel-13, sel-2,
sel-8, sel-9, seld-1, sem-5, ser-7, set-20, seu-1, sfa-1, sft-1, sftb-2, sftb-6, sftd-3, shq-1, shw-1, sin-3, sinh-1, sir-2.1, ska-1, skat-1, skih-2, skr-1, skr-11, skr-14, skr-7, slc-17.2,
slc-17.7, slc-25A21, slc-25A26, slc-25A32, slc-25A37, slc-25A42, slc-25A46, slc-25A51, slc-30A9, sld-5, slfl-5, sli-1, slr-2, sls-2.15, sls-2.17, sly-1, smap-1, smc-3, smcr-8, smg-1, smg-2, smg-3, smg-4, smg-5, smg-6,
smg-7, smg-9, smgl-1, smgl-2, smi-1, smk-1, smp-1, smr-1, sms-1, sms-2, smu-2, smut-1, sna-2, snap-1, snap-29, snb-1, snpc-1.2, snpc-3.2, snpc-3.3, snpc-3.4, snr-7, snrp-200, snrp-27, snrp-3, snrp-40.1,
snu-23, snx-13, snx-14, snx-27, snx-3, snx-6, soap-1, sod-1, sod-2, sop-2, sop-3, sorf-2, sos-1, spat-2, spat-3, spd-1, spe-39, spe-48, sphk-1, spk-1, spop-1, spr-3, spr-4, sptf-3, sqd-1,
sql-1, sqrd-1, sqv-1, sqv-2, sqv-5, sqv-6, sqv-7, sqv-8, srdf-3, srfb-1, srh-9, sri-40, sri-8, srlf-31, srp-7, srpa-68, srpr-2.1, sru-37, srz-97, ssl-1, ssna-1, ssup-72, stc-1, sti-1, stim-1,
stl-1, stn-1, sto-4, strd-1, strt-7, stt-3, sucg-1, suds-3, sumv-2, sup-10, sup-35, sup-36, supr-1, sut-1, swan-1, swan-2, swm-1, swp-1, sws-1, swsn-6, swt-4, syf-3, symk-1, sys-1, syx-16,
syx-17, syx-18, syx-4, syx-5, syx-7, szy-2, T01C3.2, T01D1.4, T01G5.7, T01H3.2, T01H3.3, T02C1.1, T02E1.2, T02G5.11, T02G5.3, T02G5.4, T02G6.5, T02H6.1, T03D3.5, T03F1.12, T03F6.3, T04A8.7, T04A8.8, T04C9.1, T04D3.1,
T04D3.8, T04H1.5, T05A12.3, T05A7.1, T05E11.9, T05E12.10, T05E12.8, T05F1.4, T05G5.1, T05G5.4, T05G5.5, T05H4.11, T06D4.1, T06D8.9, T06E6.1, T07A9.14, T07A9.15, T07C4.12, T07D4.5, T07E3.3, T07F10.3, T07F12.2, T07F8.4, T08A9.6, T08B2.11,
T08B2.4, T08D2.8, T09A5.15, T09A5.5, T09B4.2, T09B9.1, T09B9.4, T09F3.2, T09F3.4, T09F3.5, T10B10.4, T10B11.6, T10C6.10, T10C6.16, T10C6.7, T10D4.6, T10E9.1, T10E9.2, T10F2.2, T10F2.5, T11F8.2, T11G6.5, T12D8.10, T12G3.6, T13F2.2,
T13H5.8, T14B4.1, T14B4.3, T14B4.5, T14B4.8, T14G10.8, T16G12.8, T16H12.1, T16H12.2, T16H12.3, T18D3.1, T19A6.1, T19B4.5, T19D12.6, T20B12.3, T20B12.7, T20D3.6, T20F10.2, T20F5.6, T20F7.1, T20G5.9, T21B10.3, T21B10.4, T22A3.12, T22B7.4,
T22C1.1, T22C1.5, T22C1.6, T22D1.5, T22F3.2, T22H9.1, T23B12.6, T23B3.1, T23B3.2, T23B5.3, T23B5.4, T23D8.3, T23F11.4, T23F2.5, T23G11.4, T23G11.7, T23G5.2, T23G7.2, T23G7.3, T24B8.7, T24C4.5, T24D1.2, T24D1.3, T24E12.1, T24E12.11,
T24G10.2, T24H10.1, T24H10.4, T24H10.5, T24H7.2, T24H7.8, T25B9.8, T25D3.4, T25E12.6, T25G3.1, T25G3.3, T26A5.6, T26A8.4, T26C11.4, T26C5.3, T26E3.7, T26G10.1, T27A1.2, T27A8.2, T27E4.11, T27F6.6, T27F6.7, T28A8.4, T28A8.8, T28B11.1,
T28D6.6, T28F4.4, T28H10.1, taap-1, tac-1, taco-1, tads-1, taf-1, taf-10, taf-11.1, taf-12, taf-13, taf-2, taf-3, taf-5, taf-6.1, taf-6.2, taf-7.1, taf-7.2, taf-8, taf-9, tag-131, tag-266, tag-276, tag-280,
tag-281, tag-294, tag-30, tag-307, tag-325, tag-335, tag-353, tag-77, tars-1, tat-1, tat-3, tat-5, tba-2, tbc-1, tbc-12, tbc-17, tbc-2, tbc-20, tbc-3, tbc-9, tbca-1, tbcb-1, tbcc-1, tbp-1, tbx-11,
tbx-33, tbx-36, tbx-9, tcab-1, tcc-1, tceb-3, tcer-1, tdrd-3, tebp-2, teg-1, ten-1, test-1, tex-2, tfbm-1, tftc-1, tftc-3, tftc-5, tgn-38, tgt-1, tgt-2, thoc-1, thum-3, tif-1A, tig-2, tim-1,
timm-17B.1, timm-23, tin-10, tin-13, tin-44, tin-9.1, tmed-1, tmed-10, tmed-3, tmem-208, tmem-258, toc-1, tofu-5, tol-1, tomm-7, top-3A, top-3B, tos-1, tpi-1, tpk-1, tppp-1, tra-3, tra-4, trcs-2, trd-1,
tre-1, tres-1, tric-1B.2, trip-4, trm-2A, trm-61A, trmt-6, trpp-1, trpp-10, trpp-11, trpp-3, trpp-4, trpp-5, trpp-6, trpp-8, trpp-9, trx-4, trxr-2, try-14, tsct-2, tsen-2, tsfm-1, tsn-1, tsp-21, tsp-8,
tspo-1, tsr-1, tsr-2, ttb-1, ttbk-7, ttc-1, ttc-17, ttc-37, ttc-5, ttc-7, tth-1, ttll-12, ttll-4, ttr-5, ttr-54, ttx-7, tufm-2, tut-1, tut-2, twk-1, twk-5, txbp-3, txdc-9, txl-1, txt-6,
tyms-1, uaf-2, uba-2, uba-5, ubc-13, ubc-14, ubc-15, ubc-20, ubc-3, ubc-7, ubh-1, ubh-2, ubh-3, ubh-4, ubl-5, ubq-1, ubql-1, ubr-1, ubr-4, ubxn-2, ubxn-4, ucp-4, ufbp-1, ufc-1, ufd-2,
ufl-1, ufm-1, ugt-45, ugt-64, ugtp-1, ula-1, ulp-1, ulp-2, ulp-3, ulp-4, umps-1, unc-108, unc-112, unc-119, unc-26, unc-32, unc-34, unc-40, unc-45, unc-50, unc-57, unc-61, unc-69, unc-71, unc-76,
unc-78, unc-84, unc-94, unc-97, unc-98, uncp-18, ung-1, upp-1, urb-1, urm-1, use-1, usip-1, uso-1, usp-33, usp-39, usp-4, usp-50, usp28, utp-20, vamp-7, vang-1, vars-1, vms-1, vnut-1, vpr-1,
vps-11, vps-13D, vps-15, vps-16, vps-18, vps-2, vps-20, vps-24, vps-25, vps-26, vps-28, vps-29, vps-33.1, vps-34, vps-35, vps-36, vps-39, vps-4, vps-51, vps-53, vps-54, vps-60, vps-8, vti-1, vtip-1,
W01A8.2, W01G7.4, W02D3.12, W02D3.4, W02D7.5, W02D7.6, W02D9.2, W02D9.4, W02F12.1, W02H5.2, W03C9.2, W03C9.5, W03D8.7, W03F8.4, W03F9.1, W03H9.2, W04A8.1, W04A8.2, W04A8.5, W04B5.5, W04C9.4, W04D2.4, W04E12.2, W04G5.11, W05H9.2,
W05H9.4, W06A11.4, W06A7.4, W06B4.2, W06D11.1, W06D11.3, W06E11.1, W06H8.2, W07E11.1, W07E6.5, W08F4.3, W08G11.3, W08G11.6, W09C3.4, W09C3.7, W09C5.1, W09D6.1, W09G3.1, W09G3.6, W09G3.7, W09G3.8, W10D9.3, wac-1.2, wars-1, wbp-2,
wdfy-2, wdr-20, wdr-4, wdr-5.3, wdr-60, wdr-83, wht-7, wnk-1, wrb-1, wshc-5, wts-1, wwp-1, xbx-6, xpb-1, xpc-1, xpo-2, xpo-3, xpo-7, xrn-1, xrn-2, Y102A5C.2, Y102A5C.5, Y102A5C.6, Y104H12D.2, Y105C5A.1268,
Y105C5A.1284, Y105C5A.25, Y105C5B.19, Y105E8A.11, Y105E8A.14, Y105E8A.2, Y105E8A.21, Y105E8B.6, Y106G6D.5, Y106G6D.6, Y106G6H.14, Y106G6H.16, Y106G6H.6, Y106G6H.8, Y108G3AL.2, Y10G11A.1, Y110A7A.7, Y110A7A.9, Y111B2A.1, Y111B2A.12, Y111B2A.21, Y111B2A.25, Y116A8C.10, Y116A8C.27, Y116A8C.30,
Y116A8C.9, Y119C1A.1, Y119D3B.12, Y119D3B.14, Y11D7A.10, Y11D7A.7, Y14H12B.1, Y17D7C.3, Y17G7B.12, Y17G7B.17, Y17G7B.18, Y17G7B.21, Y17G7B.3, Y17G9B.5, Y17G9B.8, Y18H1A.2, Y20F4.4, Y22D7AL.7, Y23H5A.2, Y24D9A.9, Y24F12A.1, Y24F12A.3, Y25C1A.7, Y25C1A.8, Y32B12B.2,
Y32B12B.4, Y32F6A.6, Y32H12A.6, Y32H12A.7, Y32H12A.8, Y34B4A.2, Y34D9A.3, Y34D9A.7, Y35H6.3, Y37D8A.25, Y37E11AL.3, Y37E11AM.2, Y37E11B.5, Y37E11B.6, Y37E11B.7, Y37E3.17, Y37E3.30, Y37H2A.1, Y37H2A.12, Y37H2A.18, Y37H9A.1, Y37H9A.4, Y38A10A.7, Y38C1AA.1, Y38E10A.22,
Y38F2AL.6, Y38F2AR.3, Y39A1A.20, Y39A1A.21, Y39A1A.3, Y39A3CL.3, Y39A3CL.4, Y39A3CL.7, Y39B6A.10, Y39B6A.13, Y39B6A.3, Y39B6A.34, Y39B6A.37, Y39B6A.42, Y39B6A.43, Y39E4B.10, Y39E4B.5, Y39G10AR.32, Y39G10AR.9, Y39G8B.2, Y40B1B.7, Y41C4A.9, Y41D4A.4, Y41D4A.6, Y41D4B.11,
Y41D4B.4, Y41E3.1, Y41E3.7, Y42H9AR.1, Y42H9AR.4, Y42H9B.3, Y43B11AR.3, Y43E12A.3, Y43F11A.6, Y43F4B.10, Y43F8C.7, Y43H11AL.1, Y44F5A.1, Y45F10B.13, Y45F3A.9, Y45G12B.2, Y45G5AL.1, Y45G5AM.9, Y46G5A.18, Y47D3A.14, Y47D3A.20, Y47D3A.21, Y47D9A.1, Y47G6A.14, Y47G6A.18,
Y47G6A.21, Y47G6A.31, Y47G6A.36, Y47G6A.9, Y47G7B.2, Y47H10A.2, Y47H10A.6, Y47H9C.8, Y48A5A.3, Y48A6C.10, Y48A6C.4, Y48B6A.13, Y48C3A.18, Y48C3A.20, Y48E1B.3, Y48E1C.1, Y48E1C.2, Y48E1C.4, Y48G1A.1, Y48G1C.12, Y48G1C.8, Y48G8AL.15, Y48G8AL.7, Y48G9A.11, Y49A10A.2,
Y49A3A.3, Y49E10.26, Y49E10.30, Y49E10.5, Y49F6B.9, Y49F6C.8, Y49G5B.1, Y4C6B.1, Y4C6B.7, Y50D4A.1, Y50D4A.4, Y50D4A.5, Y50D4C.2, Y50D4C.5, Y50D4C.6, Y50D7A.10, Y50D7A.8, Y51F10.4, Y51H7C.15, Y51H7C.3, Y51H7C.7, Y52B11A.10, Y52B11A.3, Y52B11A.8, Y53C10A.1,
Y53C10A.6, Y53C12A.10, Y53C12A.11, Y53C12A.3, Y53C12A.6, Y53F4B.9, Y53G8AR.5, Y53G8AR.6, Y53G8AR.8, Y53G8B.2, Y53H1A.2, Y54E10A.11, Y54E10A.6, Y54E10BR.2, Y54E2A.4, Y54E5B.2, Y54F10AM.11, Y54F10AR.1, Y54F10AR.2, Y54F10BM.12, Y54F10BM.9, Y54G11A.17, Y54G11A.2, Y54G11A.9, Y54G2A.12,
Y54G2A.19, Y54G2A.21, Y54G2A.26, Y54G2A.36, Y54G2A.50, Y54G2A.73, Y54G9A.7, Y54G9A.9, Y54H5A.2, Y54H5A.5, Y55B1AR.2, Y55D9A.2, Y55F3AM.11, Y55F3AM.5, Y55F3AM.9, Y55F3BL.4, Y55F3BR.1, Y55F3BR.10, Y56A3A.16, Y56A3A.2, Y56A3A.28, Y57A10A.1, Y57A10A.13, Y57A10A.2, Y57A10A.29,
Y57A10A.3, Y57A10A.31, Y57A10A.4, Y57A10A.6, Y57A10A.7, Y57A10A.8, Y57A10B.6, Y57A10C.10, Y57E12AL.1, Y57E12AL.6, Y57G11C.1130, Y57G11C.3, Y57G11C.33, Y57G11C.36, Y57G11C.43, Y57G11C.51, Y57G11C.8, Y59A8B.12, Y59A8B.21, Y59A8B.8, Y59C2A.3, Y59E9AL.36, Y5F2A.4, Y60A3A.19, Y60A3A.8,
Y60A9A.3, Y61A9LA.10, Y61A9LA.3, Y62E10A.20, Y62E10A.6, Y62F5A.12, Y62H9A.12, Y65A5A.2, Y65B4A.8, Y66C5A.1, Y66D12A.10, Y66D12A.19, Y66D12A.21, Y66D12A.6, Y66D12A.7, Y66D12A.8, Y67A10A.14, Y67D2.2, Y67D2.5, Y67D8A.10, Y67H2A.10, Y67H2A.2, Y67H2A.7, Y69A2AR.1, Y69A2AR.16,
Y69A2AR.28, Y69A2AR.32, Y69H2.3, Y69H2.7, Y6B3B.9, Y6D1A.1, Y71A12B.19, Y71F9AL.1, Y71F9AL.10, Y71F9AL.12, Y71F9AR.2, Y71F9AR.4, Y71F9B.13, Y71F9B.2, Y71F9B.6, Y71G12B.23, Y71H2AM.1, Y71H2AM.20, Y71H2AM.3, Y71H2AM.6, Y71H2B.11, Y71H2B.2, Y71H2B.5, Y73B3A.1, Y73B3A.20,
Y73B3A.9, Y73B3B.5, Y73B6BL.12, Y73B6BL.27, Y73B6BL.288, Y73B6BL.29, Y73E7A.1, Y73E7A.6, Y73F8A.13, Y73F8A.26, Y74C10AL.2, Y74C9A.6, Y74C9A.9, Y75B12B.16, Y75B8A.13, Y75B8A.18, Y75B8A.31, Y75B8A.8, Y75D11A.3, Y76A2B.4, Y76B12C.6, Y77E11A.7, Y79H2A.3, Y82E9BR.18, Y82E9BR.19,
Y82E9BR.2, Y82E9BR.22, Y87G2A.1, Y87G2A.13, Y87G2A.18, Y92H12A.5, Y92H12BL.1, Y92H12BL.5, Y92H12BR.2, Y92H12BR.3, Y92H12BR.7, Y94H6A.3, Y95D11A.1, Y95D11A.3, Y97E10AR.3, Y97E10AR.4, Y97E10AR.6, Y9D1A.1, yars-1, yif-1, ykt-6, ymel-1, yop-1, ZC13.1, ZC155.4,
ZC204.14, ZC262.2, ZC317.7, ZC404.16, ZC434.4, ZC443.3, ZC449.8, ZC477.3, ZC513.2, ZC513.7, ZC53.1, zer-1, zfyv-19, zgpa-1, zhit-1, zhp-4, zig-7, zip-4, zipt-3, zipt-9, ZK1010.2, ZK1053.4, ZK1058.3, ZK1067.3, ZK1098.11,
ZK1098.2, ZK1127.12, ZK1127.13, ZK1127.3, ZK1127.4, ZK1127.5, ZK1127.6, ZK1236.1, ZK1236.5, ZK1248.11, ZK1248.15, ZK1248.19, ZK1307.9, ZK1320.7, ZK154.5, ZK177.1, ZK265.11, ZK287.7, ZK353.9, ZK380.t2, ZK402.3, ZK418.5, ZK484.6, ZK512.4, ZK524.4,
ZK546.2, ZK546.5, ZK616.2, ZK616.3, ZK632.10, ZK632.11, ZK632.12, ZK632.14, ZK632.2, ZK632.4, ZK637.14, ZK637.6, ZK643.2, ZK643.5, ZK673.2, ZK673.5, ZK686.1, ZK686.2, ZK688.11, ZK688.5, ZK688.7, ZK792.5, ZK795.3, ZK809.5, ZK829.7,
ZK829.9, ZK856.11, ZK856.16, ZK858.10, ZK858.5, ZK858.6, ZK892.6, ZK930.2, ZK945.4, ZK973.11, ZK973.9, znf-236, znf-593, znf-598, znf-706, zoo-1, ztf-17, ztf-18, ztf-23, ztf-25, ztf-6, ztf-8, ztf-9, zwl-1, zyg-1,
zyg-11, zyg-12

Genes expressed here: enriched, WBPaper00051039; WBPaper00061651 (107):
rpl-13A, rpl-35, rps-20, rpl-27, B0495.9, tufm-1, snr-5, rps-6, rpl-15, act-2, T28D9.1, vig-1, erh-1, rpl-17, rps-15A, cec-3, rps-18, rpl-38, rps-4, rpl-10a, nap-1, trm-1, rplp-1, C37A2.8, asg-1,
rps-23, rpl-6, rpl-41.1, hel-1, rps-14, lbp-9, rrn-2.1, rpl-41.2, rpl-32, rpl-22, gmpr-1, Y22D7AL.10, npp-16, eef-1A.1, rpl-9, prmt-1, W08E12.7, ubq-2, gut-2, rpl-31, C25A1.16, rps-21, rps-8, rpl-35A, rps-27,
rps-3A, icd-2, rack-1, kars-1, eef-1B.2, rps-19, rpl-10L, fkb-2, pfd-6, rps-9, rpl-18, phb-1, hsp-60, ant-1.1, rps-25, rps-3, rps-5, rpl-21, rpl-3, ndk-1, daf-41, rps-16, fib-1, rps-11, rps-24,
T26E3.4, rpl-5, snr-4, sna-1, rplp-2.1, rpl-26, rps-7, fln-1, C49H3.3, rps-29, hil-2, rpl-14, rpl-19, rpl-7A, fau-1, rps-2, rps-13, rps-26, rpl-23, lsm-5, rps-17, rpl-37.2, rpl-39, rpl-36, snr-2,
rps-15, rplp-2.2, mdt-22, hmg-1.1, rpl-8, rpl-37.1, rpl-36A

Genes expressed here: enriched, WBPaper00051039; WBPaper00065841 (86):
inx-3, Y38E10A.14, T26G10.7, ceh-99, gldi-1, fce-2, stip-1, Y46G5A.8, ZK354.3, grwd-1, T09B4.5, linc-29, Y105C5A.14, Y73F8A.1173, ZK512.1, F28C10.3, Y46H3C.5, W05G11.2, T07F10.5, lpd-6, F33E2.5, C04G2.10, dhps-1, T05H10.4, hlh-14,
Y37B11A.3, W04A8.4, K07F5.14, Y105C5B.20, C36C9.10, dpy-17, T07D10.8, F59C12.4, inx-9, linc-21, rpb-2, sem-2, inx-8, sex-1, Y56A3A.33, W04A4.2, icp-1, dohh-1, sto-1, Y46H3C.7, Y37D8A.4, fbxa-211, T16G12.3, die-1, uvs-1,
ZK688.9, C50B6.9, F19B10.10, F07E5.5, H16D19.5, tag-267, thk-1, Y48G10A.2, aly-1, linc-7, tgs-1, cyb-1, Y54E5A.5, T16G12.4, linc-6, T04G9.7, Y38H6C.16, T07G12.8, Y46G5A.7, orc-4, his-32, eif-3.E, sbds-1, T16G12.6, F10E7.11,
cyd-1, crn-4, ekl-6, fbxa-83, Y71A12B.12, T24A6.1, spig-12, F27D4.3, rha-2, Y39B6A.49, F09E10.15

Genes expressed here: enriched, WBPaper00051039; WBPaper00061340 (74):
- ani-3 (Anillin-like protein 3)
- B0304.4 (uncharacterized protein)
- C16A11.10 (Protein kinase domain-containing protein)
- C48B4.9 (uncharacterized protein)
- C50F4.16 (Uridine diphosphate glucose pyrophosphatase NUDT14)
- ceh-92 (Homeobox-cysteine loop-homeobox domain-containing protein)
- cosa-1 (Cyclin N-terminal domain-containing protein)
- cyn-9 (Peptidyl-prolyl cis-trans isomerase 9)
- D2005.7 (NAM-associated domain-containing protein)
- dvc-1 (DNA-dependent metalloprotease dvc-1)
- egc-1 (Spliceosome-associated protein CWC15 homolog)
- F14D2.15 (BTB domain-containing protein)
- F55A11.7 (RING-CH-type domain-containing protein)
- F59A3.12 (MIF4G domain-containing protein)
- fbxa-107 (F-box domain-containing protein)
- fbxa-206 (F-box domain-containing protein)
- fbxa-210 (F-box domain-containing protein)
- fbxa-215 (F-box domain-containing protein)
- ftr-1 (F-box domain-containing protein)
- glh-4 (ATP-dependent RNA helicase glh-4)
- grif-1 (RING-type domain-containing protein)
- gsy-1 (Glycogen)
- har-2 (RING-type domain-containing protein)
- him-19 (FBD domain-containing protein)
- nos-2 (Nanos-type domain-containing protein)
- nra-1 (Nicotinic receptor-associated protein 1)
- pas-2 (Proteasome subunit alpha type-2)
- pid-2 (Protein pid-2)
- pid-4 (Protein pid-4)
- pid-5 (Protein pid-5)
- pssy-2 (Phosphatidylserine synthase)
- puf-11 (PUM-HD domain-containing protein)
- pzf-1 (Paired zinc finger protein 1)
- rec-1 (uncharacterized protein)
- rexd-1 (Minor tail protein)
- snrp-40.2 (WD_REPEATS_REGION domain-containing protein)
- spo-11 (DNA topoisomerase (ATP-hydrolyzing);Meiotic recombination protein spo-11)
- spsb-2 (SPRY domain-containing SOCS box protein 1)
- T07C4.3 (ANK_REP_REGION domain-containing protein)
- T10B11.8 (BACK domain-containing protein)
- T11F8.1 (Aa_trans domain-containing protein)
- T12C9.7 (CYCLIN domain-containing protein;Cyclin-like domain-containing protein)
- T12F5.2 (RING-type domain-containing protein)
- T13F2.6 (DUF4210 domain-containing protein)
- T26A5.2 (ANK_REP_REGION domain-containing protein;DUF223 domain-containing protein;DUF3668 domain-containing protein)
- T28A8.3 (SPK domain-containing protein)
- T28A8.5 (SPK domain-containing protein)
- T28A8.6 (SPK domain-containing protein)
- T28D9.4 (uncharacterized protein)
- tofu-7 (K Homology domain-containing protein)
- tomm-70 (Mitochondrial import receptor subunit tomm-70)
- W01A11.1 (Epoxide hydrolase;Microsomal epoxide hydrolase)
- W05F2.6 (RRM domain-containing protein)
- W06B4.1 (Lipase_3 domain-containing protein)
- Y110A2AR.1 (Receptor expression-enhancing protein)
- Y14H12B.2 (SPK domain-containing protein)
- Y17G9B.4 (Peptidyl-prolyl cis-trans isomerase)
- Y47G6A.25 (uncharacterized protein)
- Y48G1A.2 (Transposase)
- Y4C6A.3 (RING-type domain-containing protein)
- Y52E8A.2 (RING-type domain-containing protein)
- Y54G9A.5 (BgtE-)
- Y57A10A.5 (SPK domain-containing protein)
- Y65B4BL.3 (uncharacterized protein)
- Y65B4BL.4 (Dolichyl-phosphate-mannose--protein mannosyltransferase)
- Y66D12A.16 (DUF1604 domain-containing protein;SMAP domain-containing protein;Spen family transcriptional repressor)
- Y71F9AL.8 (Myb_DNA-bind_3 domain-containing protein)
- Y73B6BL.23 (uncharacterized protein)
- ZC308.4 (F-box domain-containing protein)
- zim-1 (C2H2-type domain-containing protein)
- zim-2 (C2H2-type domain-containing protein)
- zim-3 (C2H2-type domain-containing protein)
- ZK616.5 (uncharacterized protein)
- ZK973.1 (S1 motif domain-containing protein)

Genes expressed here: enriched, WBPaper00051039; WBPaper00061340; WBPaper00061651 (4):
eef-1B.1, hmg-12, Y18D10A.11, Y54G11A.3

Genes expressed here: enriched, WBPaper00051039; WBPaper00061651; WBPaper00065841 (5):
- nol-56 (Nucleolar protein 56)
- rpl-4 (Large ribosomal subunit protein uL4)
- nucl-1 (Nucleolin homolog 1)
- nol-58 (Nop domain-containing protein)
- F23A7.8 (Ovule protein)

Genes expressed here: enriched, WBPaper00051039; WBPaper00061340; WBPaper00065841 (6):
- B0001.2 (uncharacterized protein)
- fbxa-114 (F-box domain-containing protein)
- herd-1 (Edg1 TPR repeats region domain-containing protein)
- T05B9.1 (Nuclear receptor domain-containing protein)
- Y54E2A.8 (Bromodomain associated domain-containing protein;Coiled-coil domain-containing protein 137)
- ZC434.8 (putative arginine kinase ZC434.8)

Genes expressed here: enriched, WBPaper00061651 (9):
- ahcy-1 (Adenosylhomocysteinase)
- F29B9.11 (Cytochrome c oxidase polypeptide VIIc)
- gdh-1 (Glutamate dehydrogenase)
- R53.4 (Putative ATP synthase subunit f, mitochondrial)
- rrn-1.1 (18S ribosomal RNA)
- rrn-3.1 (26S ribosomal RNA)
- Y40A1A.6 (ncRNA)
- Y82E9BR.3 (ATP synthase c subunit)
- ZK380.6 (uncharacterized protein)

Genes expressed here: enriched, WBPaper00065841 (380):
fbn-1, lin-42, F53A9.8, F10C1.23, ssq-3, F17C11.21, C25F9.16, elo-5, efl-3, fbxb-93, lipl-5, nspd-1, T08H10.3, ZK688.10, F55B11.4, C39B5.2, F15D4.5, C53D6.10, ugt-18, nspd-3, C25F9.2, ssq-2, T03F6.6, R10E4.7, F47E1.1,
T08B2.12, cutl-25, igcm-3, Y71G12B.3, D1081.5, F52E1.14, Y82E9BR.17, asp-1, K01G5.12, acbp-8, Y40H7A.10, elf-1, ZK742.3, R02D5.7, K01A2.4, cup-4, msp-64, rom-1, irg-7, Y106G6D.3, msp-142, chtb-1, nsph-4.1, Y7A5A.1, F54C9.3,
F22E5.6, F42A10.6, Y73F4A.1, Y57G11A.2, Y116A8A.10, M02G9.4, C30E1.4, asp-2, B0035.13, jmjd-3.1, D1025.1, C05D2.8, K09F6.15, ZK899.2, Y47D3A.1, bcf-1, msp-40, ZC477.7, his-25, nsph-4.2, asp-3, dbd-1, msp-81, ceh-86, D1086.10,
hil-7, B0205.14, C16B8.3, msp-59, W03D8.9, Y55F3BR.2, H15N14.3, irg-8, F20D6.2, Y53G8AL.1, F54D5.4, F48E3.9, T18D3.5, clec-145, ZK1320.3, C50E10.1, cdh-3, R07E3.1, ugt-16, F22H10.3, ZK945.7, ZC21.10, C23H4.6, clec-178, C09G1.7,
dbd-11, ZK1225.7, F53A2.9, K02G10.15, C17F4.2, K10H10.14, K02E7.6, nsph-3.1, ssq-4, F58H10.1, R09H10.5, fbxc-6, metr-1, B0025.5, fbxc-51, pho-11, ZK1010.5, Y73B3A.13, C08F1.11, F36H12.4, T27E7.10, K09F6.9, F08H9.15, dod-3, ZC373.2,
Y71H2B.4, cgr-1, mtl-2, npa-1, sdz-35, zig-4, ZK1098.6, F21D9.6, B0284.3, F07H5.13, tir-1, vha-6, rml-3, C46G7.1, Y43F8C.9, R09H3.3, F35E12.6, C28D4.5, dod-24, fbxb-66, K09F6.13, nhr-154, K12H4.7, Y37D8A.5, msp-76,
spe-58, F33H12.7, egl-46, spp-5, C29F9.6, nspg-9, msp-51, ssp-11, ubxn-5, spp-14, col-137, Y43F8B.9, sysm-1, lec-9, M02H5.8, gst-24, F41B4.3, cec-8, F18H3.4, F17C11.12, Y17D7C.6, R09E10.2, spp-17, Y69E1A.1, C38D9.2,
C17F4.7, K02E11.15, exc-6, vpat-1, rpr-1, F40G9.15, kola-4, Y75B8A.44, F26B1.8, str-204, Y43C5A.2, linc-16, W02D7.4, Y119D3B.21, fbxa-144, F10A3.17, F08G2.5, F56D2.8, cpz-2, srt-30, atf-2, pudl-1, fbxa-33, ant-1.4, R102.4,
Y38C1AA.7, Y24D9B.1, cutl-8, F43C1.7, C17H12.8, M01G12.9, tcl-2, C08F1.10, Y38H6C.15, M163.1, T26C12.3, C33F10.1, ilys-5, meic-1, F10G2.1, cyc-2.2, clec-50, F54D5.3, pud-3, ttr-46, F58A6.9, F08B4.8, C08E8.4, F19B10.13, nspa-5,
nspd-4, T13F2.9, grl-1, C33H5.13, pgp-8, ZC47.8, grdn-1, C33D9.13, T02G6.10, Y73B3A.7, fbxa-98, nhr-239, nspg-6, fbxc-39, W03D8.2, lys-2, F56D2.5, nspg-13, ttr-1, fbxa-115, nspd-7, C25F9.11, lys-8, T24A6.7, dbd-12,
T25D10.4, F41B5.1, F22H10.10, EEED8.2, H08J19.1, fbxa-3, math-41, semo-1, F35D2.3, F19B2.5, K02E7.5, irg-2, spp-8, Y39B6A.30, F58H1.6, F52D2.14, Y81B9A.1, wrt-10, T02C5.1, F28H7.3, fbxb-101, fbxo-11.2, lin-12, nspa-4, T21H3.1,
R01E6.5, F32B5.1, R05C11.2, set-19, nspc-20, F40G9.6, Y73C8C.4, T27C10.8, ugt-48, nspc-19, fbxa-63, T11B7.2, C25A8.2, nspd-10, Y37B11A.8, C49G7.13, pho-9, spp-3, pgp-1, Y75B12B.3, dsc-4, spp-1, Y67A6A.1, F40F12.9, alg-4,
crn-6, srw-85, F19B10.14, zig-3, srx-47, ZK938.1, C06E7.4, fbxc-58, T22B3.3, W05H9.3, T16A9.5, ZK930.6, dct-16, ugt-22, ZK177.9, irg-5, ZK686.5, R09H10.3, Y39B6A.1, F59B2.8, Y51H4A.13, T24C4.2, myo-5, F46G10.1, ZC47.11,
F35E12.10, myo-2, eakr-4, sma-3, C04G2.3, nspd-2, fbxc-52, F59B1.10, C14F11.15, C24B9.3, C06E1.1, Y47D3A.31, clec-48, cpr-4, spe-46, msrp-2, hlh-4, ssp-16, hacd-1, cyn-2, clec-47, T23G11.1, spp-16, F13A7.11, fbxa-87,
R03H10.6, C56A3.10, msp-152, nspa-8, F13A7.12, cpr-9, nspg-10, zip-8, F23F1.2, ZK1320.2, D2089.8, Y106G6H.13, nspc-9, K08D8.4, warf-1, T16G12.12, F35H8.2, eak-4, Y37A1B.7, T02E1.6, F56D2.3, cki-1, F41H10.1, F22F4.5, ugt-44,
W02A11.6, E03H4.3, itx-1, ptr-10, cpr-6
